Pathway: GPER1 signaling
Species: Rattus norvegicus
Database: Reactome, Enrichment Map gene sets
Identifier: 10184279
Note: members projected from human orthologs

Genes (9):
Prkar2b Itga5 Prkar1a Prkar2a Prkaca Prkar1b Itgb1 Shc1 Prkacb
